Organism: Homo sapiens
Source: Human Phenotype Ontology gene annotations

Genes with this phenotype in their diseases (1):
- KDM6A (lysine demethylase 6A): Kabuki syndrome 2 (OMIM:300867, 3/3)

Phenotype: Areolar fullness
The areola (ring of pigmented skin surrounding the nipple) is filled out so as to produce a rounded shape.
Identifier: HP:0032315
Parent terms: is a Abnormal areolar morphology
